Organism: Mus musculus
Source: Enrichr library ChEA 2022
Set type: target genes near binding peaks of a transcription factor in ChIP experiments
Resource: https://maayanlab.cloud/chea3/

Genes (128):
- Apoa1 (apolipoprotein A-I)
- Arhgap26 (Rho GTPase activating protein 26)
- Atp11a (ATPase, class VI, type 11A)
- Axin1 (axin 1)
- Bcl11b (B cell leukemia/lymphoma 11B)
- Bmp4 (bone morphogenetic protein 4)
- Brwd1 (bromodomain and WD repeat domain containing 1)
- Bud13 (BUD13 homolog)
- Cacng6 (calcium channel, voltage-dependent, gamma subunit 6)
- Capza2 (capping actin protein of muscle Z-line subunit alpha 2)
- Cav1 (caveolin 1, caveolae protein)
- Cav2 (caveolin 2)
- Ccdc93 (coiled-coil domain containing 93)
- Cdh2 (cadherin 2)
- Cftr (CF transmembrane conductance regulator)
- Cgn (cingulin)
- Chpf (chondroitin polymerizing factor)
- Crat (carnitine acetyltransferase)
- Cryzl1 (crystallin zeta like 1)
- CTAG1B
- Cttnbp2 (cortactin binding protein 2)
- Ddhd1 (DDHD domain containing 1)
- Ddx43 (DEAD box helicase 43)
- Depdc5 (DEP domain containing 5)
- Dkc1 (dyskeratosis congenita 1, dyskerin)
- Donson (downstream neighbor of SON)
- Eef1a1 (eukaryotic translation elongation factor 1 alpha 1)
- Eif4enif1 (eukaryotic translation initiation factor 4E nuclear import factor 1)
- Evx1 (even-skipped homeobox 1)
- Ext1 (exostosin glycosyltransferase 1)
- F8A2
- Fam3a (FAM3 metabolism regulating signaling molecule A)
- Fbxo7 (F-box protein 7)
- Fgf1 (fibroblast growth factor 1)
- Flna (filamin, alpha)
- Foxp4 (forkhead box P4)
- Fzd1 (frizzled class receptor 1)
- Gdi1 (GDP dissociation inhibitor 1)
- Gtpbp10 (GTP-binding protein 10 (putative))
- HBE1
- Hbq1a (hemoglobin, theta 1A)
- Hmgb1 (high mobility group box 1)
- Hoxa1 (homeobox A1)
- Hoxa10 (homeobox A10)
- Hoxa11 (homeobox A11)
- Hoxa13 (homeobox A13)
- Hoxa3 (homeobox A3)
- Hoxa4 (homeobox A4)
- Hoxa5 (homeobox A5)
- Hoxa6 (homeobox A6)
- Hoxa7 (homeobox A7)
- Hoxa9 (homeobox A9)
- Ier5l (immediate early response 5-like)
- Ifnar1 (interferon (alpha and beta) receptor 1)
- Ifnar2 (interferon (alpha and beta) receptor 2)
- Ifngr2 (interferon gamma receptor 2)
- Ikbkg (inhibitor of kappaB kinase gamma)
- Il10rb (interleukin 10 receptor, beta)
- Inha (inhibin alpha)
- Irf1 (interferon regulatory factor 1)
- Itsn1 (intersectin 1 (SH3 domain protein 1A))
- Katnal1 (katanin p60 subunit A-like 1)
- Khdc1b (KH domain containing 1B)
- Mpp1 (membrane protein, palmitoylated)
- KIR2DL1
- Leng9 (leukocyte receptor cluster (LRC) member 9)
- Map3k1 (mitogen-activated protein kinase kinase kinase 1)
- Mcf2l (mcf.2 transforming sequence-like)
- Mdfic (MyoD family inhibitor domain containing)
- Med30 (mediator complex subunit 30)
- Met (met proto-oncogene, receptor tyrosine kinase)
- Mier3 (MIER family member 3)
- Moxd1 (monooxygenase, DBH-like 1)
- Mrpl23 (mitochondrial ribosomal protein L23)
- Mrps6 (mitochondrial ribosomal protein S6)
- Mtcp1 (mature T cell proliferation 1)
- Ndufa3 (NADH:ubiquinone oxidoreductase subunit A3)
- Nfs1 (nitrogen fixation gene 1 (S. cerevisiae))
- Nlrp12 (NLR family, pyrin domain containing 12)
- Nr2e1 (nuclear receptor subfamily 2, group E, member 1)
- Nrxn1 (neurexin I)
- Or51g2 (olfactory receptor family 51 subfamily G member 2)
- OR51T1
- Pip5k1a (phosphatidylinositol-4-phosphate 5-kinase, type 1 alpha)
- Pisd (phosphatidylserine decarboxylase)
- Pogz (pogo transposable element with ZNF domain)
- Prkcg (protein kinase C, gamma)
- Psmg1 (proteasome (prosome, macropain) assembly chaperone 1)
- Rab11fip3 (RAB11 family interacting protein 3 (class II))
- Rad50 (RAD50 double strand break repair protein)
- Rbm39 (RNA binding motif protein 39)
- Rpl10 (ribosomal protein L10)
- Rps9 (ribosomal protein S9)
- Sack1c (scaffolding CK1 anchoring protein C)
- Sec63 (SEC63 homolog, protein translocation regulator)
- Selenbp1 (selenium binding protein 1)
- Serf2 (small EDRK-rich factor 2)
- Shroom1 (shroom family member 1)
- SLC22A11
- Slc22a5 (solute carrier family 22 (organic cation transporter), member 5)
- Slc4a3 (solute carrier family 4 (anion exchanger), member 3)
- Slc5a1 (solute carrier family 5 (sodium/glucose cotransporter), member 1)
- Snx27 (sorting nexin family member 27)
- Son (Son DNA binding protein)
- Spag4 (sperm associated antigen 4)
- Spp2 (secreted phosphoprotein 2)
- St7 (suppression of tumorigenicity 7)
- Stag2 (STAG2 cohesin complex component)
- Steap1 (six transmembrane epithelial antigen of the prostate 1)
- Steap2 (six transmembrane epithelial antigen of prostate 2)
- Syn3 (synapsin III)
- Syt8 (synaptotagmin VIII)
- TCP10L
- Tes (testin LIM domain protein)
- Th (tyrosine hydroxylase)
- Thoc2 (THO complex 2)
- Timp3 (tissue inhibitor of metalloproteinase 3)
- Tmem50b (transmembrane protein 50B)
- Tram1l1 (translocation associated membrane protein 1-like 1)
- Trim34a (tripartite motif-containing 34A)
- Trim5 (tripartite motif-containing 5)
- Trim6 (tripartite motif-containing 6)
- Trp53bp1 (transformation related protein 53 binding protein 1)
- Trpm8 (transient receptor potential cation channel, subfamily M, member 8)
- Tuft1 (tuftelin 1)
- Ugt1a1 (UDP glucuronosyltransferase 1 family, polypeptide A1)
- Vps72 (vacuolar protein sorting 72)
- Xiap (X-linked inhibitor of apoptosis)

Gene set: CHD7 19251738 ChIP-ChIP MESCs Mouse
Study: PMID:19251738
